# Water Pollutants, Chemical

Organism: Homo sapiens
Source: Harmonizome dataset CTD Gene-Chemical Interactions
Set type: chemical
Association: gene-chemical associations by manual literature curation
Measurement: association by literature curation

Genes (11):
- AR (androgen receptor)
- CAT (catalase)
- CDKN1A (cyclin dependent kinase inhibitor 1A)
- CLU (clusterin)
- CYP19A1 (cytochrome P450 family 19 subfamily A member 1)
- GSR (glutathione-disulfide reductase)
- HAVCR1 (hepatitis A virus cellular receptor 1)
- LEP (leptin)
- MPO (myeloperoxidase)
- PGR (progesterone receptor)
- SPP1 (secreted phosphoprotein 1)

Link: http://ctdbase.org/detail.go?type=chem&acc=D014874
